Gibbon ape leukemia virus: curated Gene Ontology annotations
Source: UniProt-GOA
Evidence codes: ISS sequence or structural similarity

host cell cytoplasm (cellular component, GO:0030430)
- gag (Gag polyprotein): located in, ISS
- pol (Gag-Pol polyprotein): located in, ISS

host cell late endosome membrane (cellular component, GO:0044185)
- gag: located in, ISS
- pol: located in, ISS

host cell plasma membrane (cellular component, GO:0020002)
- gag: located in, ISS
- pol: located in, ISS
